Organism: Schizosaccharomyces pombe
Source: PomBase single-locus phenotype annotations

Genes whose perturbation gives this phenotype (1):
- erg25 (C-4 methylsterol oxidase): erg25+ (wild_type, Overexpression, microscopy) PMID:31217286

Further genes annotated to more specific terms (18):
clp1, byr4, hos2, bgs1, myo2, sid1, cdc15, rng2, myp2, sid2, cdc3, adf1, imp2, trs120, ain1, mad2, pom2, cdc12

Phenotype: abnormal actomyosin contractile ring organization
A cellular process phenotype observed in the vegetative growth phase of the life cycle in which actin contractile ring organization is abnormal. The process normally results in the assembly, arrangement of constituent parts, or disassembly of the actomyosin contractile ring.
Identifier: FYPO:0004738
Synonyms: abnormal actomyosin contractile ring organisation; abnormal actomyosin contractile ring organization during vegetative growth; abnormal contractile ring organization; abnormal mitotic contractile ring organization
Parent terms: is a abnormal actin cytoskeleton organization during vegetative growth; is a abnormal cellular component assembly during vegetative growth
Child terms with annotated genes: premature actomyosin contractile ring disassembly (16); decreased rate of protein exchange in actomyosin contractile ring (1); increased rate of protein exchange in actomyosin contractile ring (1)
